Organism: Mus musculus
Source: Gene Ontology annotations
Aspect: biological process
Evidence codes: IBA biological aspect of ancestor; IDA direct assay; IEA electronic annotation; IMP mutant phenotype; ISO sequence orthology; ISS sequence or structural similarity

Genes annotated directly (9):
- Hmces (5-hydroxymethylcytosine (hmC) binding, ES cell specific): involved in, IDA PMID:31806351; IBA
- Polq (polymerase (DNA directed), theta): involved in, IDA PMID:25642960; IDA PMID:29058711; IBA; IEA; 1 more
- Ppp1ca (protein phosphatase 1 catalytic subunit alpha): acts upstream of or within, ISO
- Topbp1 (topoisomerase (DNA) II binding protein 1): acts upstream of or within, ISO | involved in, ISS; IEA; ISO
- Rhno1 (RAD9-HUS1-RAD1 interacting nuclear orphan 1): involved in, ISS; ISO
- Lig3 (ligase III, DNA, ATP-dependent): involved in, IMP PMID:21655080; IEA; ISO
- Helq (helicase, POLQ-like): involved in, ISS; IEA; ISO
- Nbn (nibrin): involved in, IDA (occurs in chromosome, telomeric region) PMID:28216226; IEA; ISO
- Plk1 (polo like kinase 1): acts upstream of or within, ISO | involved in, IEA; ISO

GO term: double-strand break repair via alternative nonhomologous end joining
An instance of double-strand break repair via nonhomologous end joining that is independent of factors important for V(D)J recombination (as opposed to classical nonhomologous end joining). It often results in a deletion with microhomology (i.e. 5-25bp homology) at the repair junction. Among different subclasses of nonhomologous end joining (NHEJ), alternative NHEJ appears to play a significant role in the etiology of mutations that arise during cancer development and treatment.
Identifier: GO:0097681
Synonyms: double-strand break repair via microhomology-mediated end joining
Parent terms: is a double-strand break repair via nonhomologous end joining
